Organism: Homo sapiens
Source: Human Reference Atlas ASCT+B tables
Organ: allen brain

Gene markers (16):
AC006305.1 AC019197.1 AC091576.1 AC109466.1 ADAMTSL1 ANO2 CALB2 DCN LAMA3 LINC00298 MEGF11 PDE3A RELN TAFA4 THSD7B VWA5B1

Cell type: sncg GABAergic interneuron, allen brain
